# Pyrazoles

Organism: Homo sapiens
Source: Harmonizome dataset CTD Gene-Chemical Interactions
Set type: chemical
Association: gene-chemical associations by manual literature curation
Measurement: association by literature curation

Genes (12):
HCAR3 ESR1 CSK MAPK14 ESR2 CNR2 ADORA3 LCK CSNK1D MAPK11 HCAR2 CNR1

Link: http://ctdbase.org/detail.go?type=chem&acc=D011720
